TPPP (Homo sapiens): relations recorded in curated interaction databases

TPPP interacts with ACP3 (BioGRID) [PMID 33961781]; APP (BioGRID) [PMID 21832049]; CDK11B (BioGRID) [PMID 21988832]; CDRT15P3 (IntAct/BioGRID) [PMID 26186194, 28514442]; CHST5 (BioGRID) [PMID 33961781]; DCAF10 (BioGRID) [PMID 33961781]; DDB2 (IntAct/BioGRID) [PMID 30021884]; DDX39A (BioGRID) [PMID 32393512]; DYNLL2 (BioGRID) [PMID 31505170]; EEF1A1 (HPRD) [PMID 17027006]; FADD (IntAct/BioGRID) [PMID 28514442]; GAPDH (HPRD) [PMID 17027006]; GNB2 (BioGRID) [PMID 33961781]; GRPEL1 (IntAct/BioGRID) [PMID 28514442]; GSK3B (HPRD) [PMID 11781156]; H1-1 (IntAct/BioGRID) [PMID 26186194, 28514442, 30021884]; H1-4 (IntAct/BioGRID) [PMID 30021884]; H1-5 (IntAct/BioGRID) [PMID 30021884]; HDAC6 (BioGRID) [PMID 20308065, 31505170]; HMGN2 (IntAct/BioGRID) [PMID 30021884]; HNRNPH1 (BioGRID) [PMID 26760575]; IFT74 (BioGRID) [PMID 35831314]; INS (BioGRID) [PMID 32457219]; KLHL24 (BioGRID) [PMID 33961781]; LIN28A (BioGRID) [PMID 33961781].
TPPP interacts with MAGEB6 (IntAct) [PMID 32814053]; MAN2C1 (BioGRID) [PMID 33961781]; MAP1LC3B (BioGRID) [PMID 34084775]; MAPT (IntAct) [PMID 35063084]; PCTP (BioGRID) [PMID 33961781]; ROCK1 (BioGRID) [PMID 23093407]; SEMG1 (BioGRID) [PMID 33961781]; SEMG2 (BioGRID) [PMID 33961781]; SHOC2 (BioGRID) [PMID 35831314]; SLC6A3 (IntAct) [PMID 21182589]; SNCA (IntAct/BioGRID) [PMID 17027006, 20849899, 27671864]; SPTBN4 (BioGRID) [PMID 33961781]; TUBB (BioGRID) [PMID 27671864]; VDAC2 (IntAct) [PMID 32814053]; VIRMA (BioGRID) [PMID 29507755]; ZFP36L2 (BioGRID) [PMID 29449217]; ZNF114 (IntAct/BioGRID) [PMID 32296183].